Organism: Homo sapiens
Source: Orphanet rare diseases and associated genes

Associated genes (5):
- CDCA7 (cell division cycle associated 7): disease-causing germline mutation(s), PMID:26216346
- DNMT3B (DNA methyltransferase 3 beta): disease-causing germline mutation(s), PMID:10588719
- HELLS (helicase, lymphoid specific): disease-causing germline mutation(s), PMID:26216346
- UHRF1 (ubiquitin like with PHD and ring finger domains 1): disease-causing germline mutation(s), PMID:36458887
- ZBTB24 (zinc finger and BTB domain containing 24): disease-causing germline mutation(s), PMID:21906047

Disease: ICF syndrome
A rare autosomal recessive syndrome with combined immunodeficiency characterized by the clinical triad of immunodeficiency, centromeric instability and facial anomalies (abbreviated ICF syndrome). The immunodeficiency is with panhypogammaglobulinemia, and a lack of memory (CD19+CD27+) B cells in the peripheral blood, although B and T-cell counts are normal. Anomalies and rearrangements associated with DNA hypomethylation in the vicinity of the centromeres (the juxtacentromeric heterochromatin) of chromosomes 1 and 16 and sometimes 9, in mitogen-stimulated lymphocytes, is a hallmark of the syndrome. The typical facial anomalies include hypertelorism, low-set ears, epicanthus and macroglossia.
Identifier: ORPHA:2268
Parent terms: is a Rare immune disease with inflammatory bowel disease; is a Rare syndromic intellectual disability without multiple congenital anomalies/dysmorphic syndrome; is a DNA repair defect other than combined T-cell and B-cell immunodeficiencies
